Phenotype: habenular commissure
Species: Danio rerio
Database: ZFIN single-gene phenotypes, by affected structure or process
Identifier: ZFA:0000359
Synonyms: commissura habenularum
Parent terms: is a diencephalic white matter
Aspect: zebrafish anatomy

Genes whose perturbation gives this phenotype (8):
- arl3l1 (ADP ribosylation factor like GTPase 3, like 1): (decreased thickness) y9Tg + MO1-arl3l1 ZDB-PUB-130709-37; (discontinuous) y9Tg + MO2-arl3l1 ZDB-PUB-130709-37; (axon extension involved in axon guidance decreased process quality) y9Tg + MO1-arl3l1 ZDB-PUB-130709-37; 3 more
- arl3l2 (ADP ribosylation factor like GTPase 3, like 2): (decreased thickness) y9Tg + MO1-arl3l2 ZDB-PUB-130709-37; (decreased thickness) y9Tg + MO2-arl3l2 ZDB-PUB-130709-37; (axon extension involved in axon guidance decreased process quality) y9Tg + MO1-arl3l2 ZDB-PUB-130709-37; 3 more
- mycbp2 (MYC binding protein 2): (aplastic) mycbp2<tg06a/tg06a> ZDB-PUB-071210-38; (aplastic) mycbp2<ty130b/ty130b> ZDB-PUB-071210-38; (absent) mycbp2<tg06a/tg06a> ZDB-PUB-090526-23; 2 more
- npc2.1 (NPC intracellular cholesterol transporter 2, tandem duplicate 1): (myelination decreased process quality) npc2.1<waw302/waw302> (TL) ZDB-PUB-210515-9
- rnf170 (ring finger protein 170): (increased thickness) WT + MO3-rnf170 ZDB-PUB-191023-7; (increased thickness) WT + MO4-rnf170 ZDB-PUB-191023-7
- slbp (stem-loop histone mRNA binding protein): (absent) slbp<ty77e/ty77e> ZDB-PUB-190130-16
- unc119c (unc-119 lipid binding chaperone c): (axon extension involved in axon guidance decreased process quality) y9Tg + MO1-unc119c ZDB-PUB-130709-37; (axon extension involved in axon guidance decreased process quality) y9Tg + MO2-unc119c ZDB-PUB-130709-37; (decreased thickness) y9Tg + MO1-unc119c ZDB-PUB-130709-37; 5 more
- wnt4 (wingless-type MMTV integration site family, member 4): (discontinuous) zf15Tg + MO3-wnt4 ZDB-PUB-130709-37; (decreased thickness) zf15Tg + MO3-wnt4 ZDB-PUB-130709-37; (aplastic) WT + MO3-wnt4 ZDB-PUB-071210-38; 2 more
